# Rho gtpase activating proteins (RHOGAP)

Organism: Drosophila melanogaster
Source: FlyBase gene groups

Members (22):
CdGAPr, conu, cv-c, Graf, Ocrl, RacGAP84C, RhoGAP100F, RhoGAP102A, RhoGAP15B, RhoGAP16F, RhoGAP18B, RhoGAP19D, RhoGAP1A, RhoGAP54D, RhoGAP5A, RhoGAP68F, RhoGAP71E, RhoGAP92B, RhoGAP93B, RhoGAPp190, Rlip, tum

Identifier: FBgg0000328
Parent terms: subgroup of Ras superfamily gtpase activating proteins (RAS-SF-GAP)
